Organism: Drosophila melanogaster
Source: TransmiR v3, ChIP-seq

Level 1: binding at a predicted promoter (194):
dme-mir-998, dme-mir-9b, dme-mir-1010, dme-mir-999, dme-mir-970, dme-mir-7, dme-mir-992, dme-mir-2a-1, dme-mir-9380, dme-mir-1013, dme-mir-2b-2, dme-mir-987, dme-mir-283, dme-mir-973, dme-bantam, dme-mir-4949, dme-mir-2535b, dme-mir-927, dme-mir-193, dme-mir-4970, dme-mir-375, dme-mir-13b-1, dme-mir-11, dme-mir-2497, dme-mir-12,
dme-mir-4985, dme-mir-125, dme-mir-4919, dme-mir-4977, dme-mir-4961, dme-mir-318, dme-mir-986, dme-mir-289, dme-mir-304, dme-mir-3641, dme-mir-4914, dme-mir-3644, dme-mir-4968, dme-mir-313, dme-mir-92a, dme-mir-989, dme-mir-4969, dme-mir-988, dme-mir-2495, dme-mir-9379, dme-mir-280, dme-mir-4953, dme-mir-4964, dme-mir-2494, dme-mir-971,
dme-mir-4950, dme-mir-995, dme-mir-2283, dme-mir-4974, dme-mir-9376, dme-mir-8, dme-mir-4915, dme-mir-982, dme-mir-9371, dme-mir-2281, dme-mir-4983, dme-mir-967, dme-mir-3645, dme-mir-303, dme-mir-4965, dme-mir-4917, dme-mir-996, dme-mir-997, dme-mir-11182, dme-mir-190, dme-mir-312, dme-mir-315, dme-mir-4971, dme-mir-2500, dme-let-7,
dme-mir-4911, dme-mir-1008, dme-mir-4948, dme-mir-4910, dme-mir-79, dme-mir-9383, dme-mir-1005, dme-mir-2279, dme-mir-1001, dme-mir-9372, dme-mir-14, dme-mir-4909, dme-mir-9377, dme-mir-1009, dme-mir-4913, dme-mir-4975, dme-mir-2282, dme-mir-275, dme-mir-9373, dme-mir-276a, dme-mir-929, dme-mir-1017, dme-mir-3643, dme-mir-306, dme-mir-13b-2,
dme-mir-9375, dme-mir-9374, dme-mir-4959, dme-mir-4972, dme-mir-2b-1, dme-mir-1015, dme-mir-100, dme-mir-2a-2, dme-mir-4951, dme-mir-4960, dme-mir-4942, dme-mir-4954, dme-mir-287, dme-mir-2493, dme-mir-1006, dme-mir-33, dme-mir-278, dme-mir-9c, dme-mir-4958, dme-mir-2498, dme-mir-4946, dme-mir-87, dme-mir-281-2, dme-mir-310, dme-mir-284,
dme-mir-307a, dme-mir-4981, dme-mir-1003, dme-mir-9385, dme-mir-4955, dme-mir-9384, dme-mir-969, dme-mir-3642, dme-mir-9378, dme-mir-2c, dme-mir-10, dme-mir-4945, dme-mir-993, dme-mir-1007, dme-mir-4912, dme-mir-282, dme-mir-311, dme-mir-994, dme-mir-2489, dme-mir-972, dme-mir-124, dme-mir-iab-8, dme-mir-2280, dme-mir-974, dme-mir-34,
dme-mir-210, dme-mir-4957, dme-mir-308, dme-mir-2492, dme-mir-2496, dme-mir-9388, dme-mir-184, dme-mir-277, dme-mir-9381, dme-mir-980, dme-mir-9370, dme-mir-4987, dme-mir-13a, dme-mir-1016, dme-mir-317, dme-mir-10404, dme-mir-4962, dme-mir-2501, dme-mir-4944, dme-mir-281-1, dme-mir-1004, dme-mir-4956, dme-mir-991, dme-mir-31a, dme-mir-1012,
dme-mir-92b, dme-mir-4984, dme-mir-4940, dme-mir-9382, dme-mir-4952, dme-mir-966, dme-mir-305, dme-mir-1000, dme-mir-965, dme-mir-9369, dme-mir-4943, dme-mir-4980, dme-mir-4967, dme-mir-4978, dme-mir-iab-4, dme-mir-4982, dme-mir-4918, dme-mir-4939, dme-mir-279

Transcription factor: Cp190 (Centrosomal protein 190kD)
